collagen trimer
Gallus gallus, Gene Ontology annotations

A protein complex consisting of three collagen chains assembled into a left-handed triple helix. These trimers typically assemble into higher order structures.

Identifier: GO:0005581
Parent terms: is a protein-containing complex
Child terms with annotated genes: fibrillar collagen trimer (6); FACIT collagen trimer (5); network-forming collagen trimer (6); von-Willerbrand-factor-A-domain-rich collagen trimer (2); collagen type XIX trimer (1)
Aspect: cellular component
Evidence codes: IEA electronic annotation

Genes annotated directly: part of, IEA (11):
COL10A1, COL1A1, COL1A2, COL4A1, COL4A2, COL4A3, COL4A4, COL4A5, COL4A6, COL5A1, LOX

Further genes annotated to more specific terms (11):
- COL19A1 (collagen type XIX alpha 1 chain)
- COL20A1 (collagen type XX alpha 1 chain)
- COL2A1 (collagen type II alpha 1 chain)
- COL3A1 (collagen type III alpha 1 chain)
- COL5A2 (collagen type V alpha 2 chain)
- COL6A1 (collagen type VI alpha 1 chain)
- COL6A3 (collagen type VI alpha 3 chain)
- COL9A1 (collagen type IX alpha 1 chain)
- COL9A2 (collagen type IX alpha 2 chain)
- COL9A3 (collagen type IX alpha 3 chain)
- LOC416696 (collagen, type VII, alpha 1-like)
